Organism: Candida tropicalis MYA-3404
Source: Gene Ontology annotations
Aspect: biological process
Evidence codes: IEA electronic annotation

Genes annotated directly (1):
- HAS1 (ATP-dependent RNA helicase): acts upstream of or within, IEA

Further genes annotated to more specific terms (1):
WAL1

GO term: ribosomal small subunit biogenesis
A cellular process that results in the biosynthesis of constituent macromolecules, assembly, and arrangement of constituent parts of a small ribosomal subunit; includes transport to the sites of protein synthesis.
Identifier: GO:0042274
Synonyms: ribosomal small subunit biogenesis and assembly
Parent terms: is a ribonucleoprotein complex biogenesis; part of ribosome biogenesis
Child terms with annotated genes: ribosomal small subunit assembly (1)
